# ATF2 H1HESC HG19

Organism: Homo sapiens
Source: ChEA3, ENCODE ChIP-seq library
Content: genes bound by the factor in one ENCODE ChIP-seq experiment

Putative targets (1753):
HMOX2, FAM111B, CLU, TYW2, MAP7, CLTC, FRG1, ZKSCAN8, LARP7, CCDC138, HNRNPA1, MRPL12, RETSAT, EP400, NME1, UBE2D2, MICOS10, ZDHHC6, API5, GOSR2, CDADC1, SPRY4, IMP3, UBE2W, FOSL2,
RBM4, RAD52, TIMM9, C1D, TRAPPC2B, PRPF18, PEX3, SUCLG1, H2BC13, SNORD30, TDG, TMEM179B, BACH2, ZNF182, S100PBP, YARS2, BAZ2B, GABPB2, ALKBH2, CHD2, CCDC88A, ILF2, FSCN1, UBOX5, FADS1,
MRPL53, CCNB1, NR4A3, MRPL54, VPS33B, LRRTM3, RPP14, ILK, EIF2A, POMT1, MXD3, CCDC13, HPS4, SEC31A, TRMT61B, NRBF2, DYNC2I2, SETDB1, KLHL12, PBX2, EIF2B1, AP5M1, ZNF121, SEC61B, CCDC142,
TOMM5, CNTROB, ZBTB21, GRWD1, DUSP1, LTA4H, CCDC124, EED, SART3, CNTD1, ACOX1, GTF2H3, RPS16, ZNF207, PRKRIP1, TMEM121B, WDR48, RBM25, TBCC, PDE4A, EFCAB14, THADA, COQ4, HSPE1, EEF2K,
KANSL2, SULT4A1, MRPL21, ZNF346, MEF2A, UBE2H, CYB561A3, DCLRE1B, USP44, EIF4A3, GLYCTK, FASTKD4, DENR, DPP9, UTP25, SMC1B, PPP1R8, RPA2, PTRH2, ZNF426, INO80D, ACP2, AFG2A, DRG2, SHC3,
ANGPTL2, DARS1, COMMD8, BANF1, MTF2, NCAPH2, ORAI3, MARCHF5, NVL, MRPL47, APH1A, PNPLA5, ARNT, THG1L, CEP57, ABCE1, MIR4470, RPL35A, DNAJC2, CYRIB, HMBOX1, POLR1C, VPS72, PURPL, ITGB3BP,
COX6A1, MCM10, CDC37L1, LRRC8A, RNF7, XRCC6, SH3GL1, PTPA, RBBP6, DZIP3, HSPBAP1, ITFG2, STX12, PAXBP1, XRN1, ETFDH, EIF3E, SPAG8, ID2, DNLZ, CDNF, TCEAL7, VIRMA, CIAO3, HPDL,
XRN2, FGFR1OP2, CD68, TTC27, TEX10, CGB1, NOL8, ENOSF1, TBCCD1, RBM47, RSPO2, KPNA3, DHX15, CCDC47, GOLM2, SCG5, CIP2A, RBM12, KATNA1, ANAPC16, RPS28, BCRP2, ESF1, XRCC2, TUFM,
POLR2A, HNRNPH2, NOAZFP, PPP1R15B, ANKRA2, LTV1, SYCE2, CUL4A, ZNHIT2, DDX51, MIR4757, COX18, DCTN2, TXN2, ESYT2, BUD13, INTS12, TIA1, PPWD1, RANBP2, WDR24, TRIP11, TMTC4, RAB3GAP1, MAPK8IP3,
CYB561D1, ATF7, ZNF138, KIAA0232, CITED2, MYO19, SUPT6H, RNASEH1, TSC1, NOP58, COQ3, RPS27, SMU1, WARS1, LRSAM1, MRPL16, TMEM101, MRPL17, ZCCHC8, LRRC23, MIR1181, STT3A, EPHA2, ZNF408, TMEM41A,
ZNF268, MED23, AGPAT4, GPALPP1, MIR320A, DECR2, BCL6, POFUT3, SMG7-AS1, MAD1L1, METTL3, DHX36, HSPA5, ZNF644, BTBD10, RPL21, PSMD5, VMP1, SNORD54, SEPTIN7P2, RIBC2, HASPIN, UBE3B, ANKRD11, CDKAL1,
SAR1B, SURF6, THOC1, EXOC5, OGDH, PARL, MAF, NDUFB5, CEP120, EXOSC6, DCP1A, NUP107, SF1, ZSCAN23, ZNF271P, EPRS1, MTERF4, WDR33, YJU2, TRNT1, RAPGEF6, LZTFL1, ELP3, EIF1AD, DIDO1,
ERGIC2, COX8A, KDM3B, CENPO, HINT3, SF3B5, ZNF593, SECISBP2, JMJD4, UBR4, PAFAH2, TRIM37, SMC2, CASZ1, NCAM1, AP2B1, ADPGK, ANAPC10, HES1, ADPRS, OPA1, NUF2, STARD3NL, MLH1, NUSAP1,
FOXRED1, TRMT10C, ZNF292, SYCP2L, U2SURP, DIAPH3, RNF185, POP4, USP22, ARMC8, CCT6A, TARS1, CCNK, FREM2, SMARCAD1, PDCD10, GJA1, COA3, ZZZ3, HNRNPU, HMG20A, DNAAF10, MRGPRF, DAAM1, TRAF3IP2-AS1,
GTF3C3, NDUFB7, COX7A2, CSRNP2, NUFIP1, XPC, PMAIP1, S100A13, DDX21, TFRC, FBXO34, KRR1, CALM1, STK11IP, ABCA17P, NDUFA13, CHTF18, POR, STXBP4, TM9SF1, MKRN2, PGLS, F11R, GOT2, RPS10,
MDP1, RRM1, CTC1, CREBZF, EIF3G, MRPS15, RACGAP1, TMED1, UQCC1, SLC35F5, LRRC28, SOX4, TEFM, DDX49, CCT7, LAMTOR1, RMST, SRSF3, PIGO, NSD1, MMS22L, ZBTB11, FANCD2, MAGOH, UBAP1,
SH3RF2, ZSCAN9, HARS2, ACBD5, LARS1, AURKAIP1, GAR1, CAB39L, RFWD3, EXD2, RPS3A, SPRED2, STIL, KBTBD6, TCF12, LYSMD1, DNAJB9, RALGAPA1, COPE, RBM14, ORMDL3, NLRX1, SENP2, COX11, CWC25,
AFG3L1P, GLOD4, DCAF6, ATP5MG, RPL27, BEX3, NSL1, TNPO3, ZNF706, H2BC14, SSU72, CUZD1, SPDL1, PGBD4, IPPK, CALB1, COMMD2, COIL, CCDC157, DDX41, ITPR1, KPNB1, GART, RAD23A, SMARCD2,
RND3, RPUSD4, TOR1AIP2, SEC14L1, NSUN7, NGRN, MIR1292, BIRC2, WDR73, MAPK14, SNHG20, ZSCAN21, TMEM198, SRP19, KAT5, ANKRD13C, NRDC, PKIA, KAT7, PTPRU, ZFP42, LDLR, RAB21, BMS1P4, STX16-NPEPL1,
RPL7L1, SDF2, CNPY2, DNAJA3, SECISBP2L, TRNAU1AP, BDNF-AS, MRPL50, APTX, FBXW9, PTPN4, NUP62, CTNND1, HIGD2A, PRIM1, EME1, ATP5ME, RNF216, RPL5, APLF, DLGAP5, TIMM8B, RPRD1B, SFRP4, PRDM10,
FDXACB1, PRPF38B, ZNF282, CRADD, SCLT1, ETFA, RFT1, CYB5D1, NT5C, KBTBD4, INPP5J, PCID2, HAUS5, TRAPPC6B, TRUB1, SEC23B, SERP1, NADK2, RMND1, CENPW, TBL1X, ING3, FKBP15, TATDN3, GSTCD,
TIGD7, RFXANK, ATF7IP, RPL23A, GCC2, CHTOP, PIGW, SNIP1, OCIAD1, TK1, CROCC, MDN1, WDR89, RGL2, ZC3H3, DPAGT1, ERCC5, FBXO40, ZC3H15, MTHFD2L, NUDT9, COX16, USP36, PSMD9, ZSWIM7,
CREB3L2, RFC5, PDRG1, LDHB, TFPT, TXNIP, HSD17B4, UMPS, MDM2, HEBP2, RHOB, SPATA24, USP15, POM121C, TARBP2, SNHG8, WARS2, PPID, SSNA1, DLGAP1-AS1, SPRYD4, MRFAP1, KIF9, PNO1, STX18-AS1,
ZC3HC1, GPBP1, ATP5PO, ZNF589, KPNA2, FKBPL, SIRT2, CCDC159, WDR25, RRP8, ZNF577, NCDN, TBP, UTP15, DDIT4, EXO1, FXN, NUFIP2, MMGT1, COA4, ARG2, LEMD2, HOOK2, ZNF461, MAPKBP1,
NUDT3, RGS5, MIEF2, TMEM208, EXOC6B, SPAG4, ZCCHC9, AKAP8, SETD6, MIR4530, SDHC, TATDN1, ADNP2, TRAIP, BRIX1, ZNF3, GUSB, ZNF770, ZC3H10, MIR4754, GTF2H1, GRAMD1C, TRA2A, UQCRB, UBXN4,
SNX19, IFT74, MRPL46, PTDSS2, PAMR1, AQR, SCAMP3, RMRP, PPP4R3B, NDUFA5, MRPS23, METTL18, SLC33A1, NFYC, ADAMTS6, CCDC28A, ATG10, POLE3, POP7, MMP19, PSMA3-AS1, HIBADH, MRPL48, PRKAB2, CTNNB1,
SLC25A32, DHX40, POC1B-GALNT4, ZNF548, CD55, BSCL2, ZMPSTE24, AXL, AZIN1, CBX8, EHD3, ZSCAN26, LRR1, MARCHF7, COX7B, MRPL35, MIR3928, ATP6V0A1, MIR3178, KLLN, KDM4C, VTA1, DNAJC25-GNG10, CREB1, NSUN3,
CDK12, GON4L, RMDN3, NBR2, SLC13A3, ELMOD3, SRPRA, NDUFA7, EIF3D, PAM, NDUFAF1, GNAL, STEAP2, SNF8, CENPU, SRRD, SF3B1, MARCHF6, TUT1, BFAR, PPFIBP1, ADAT2, ASB6, PSMD8, FAM133B,
MAP2K2, ATF4, PSMB1, NUP35, N4BP1, FRA10AC1, DNAJC18, DNAJC28, PALB2, ATP6V0D1, GTF3C1, KDM1A, EMC3, COX5A, MAP1B, PMVK, GBA1, SH3BGRL3, USP3, NSA2, ISL2, AFMID, MTERF1, SLC39A9, HAUS2,
CLN8, ARMC1, RPS10-NUDT3, STMN4, ATG14, CDC37, XPNPEP3, STX5, RAD9B, H2BC8, LUZP1, ASF1A, SLC9B1, MIR7-3HG, CSTF2T, OGFOD2, EIF2D, TRMT1, TIMM10B, ZNF417, ZNF75A, RBM22, FEN1, TYMS, HELLS,
ATXN1L, EIF5A2, ADAR, PGBD2, ISY1, HNRNPH1, DPP8, DPY19L4, SMARCAL1, CELF6, STRAP, ZNF814, SYNCRIP, SASH1, ZNF876P, YTHDC2, IFT52, KLHDC7A, RPS26, YIPF3, GGNBP2, ALG14, METTL1, ZNF143, FSIP1,
RGS2, ZNF25, SPRY1, DNASE2, DNAJC10, SNORD29, TADA3, SMC4, MTRF1L, ZNF669, AAMP, TAGLN2, ATP6V0B, NFKBIB, NR1H2, MXI1, XRCC5, IKZF5, REPS1, VTRNA1-1, KLF6, POLR3F, MDH2, RBL1, PLXNB1,
THUMPD3, UTP3, L1TD1, KPTN, GCC1, GSTA4, THAP9, VPS4B, CDK11A, PA2G4, RPL4, DCAF16, DNAJB2, FIBP, RIPK2, RPS15, NR4A2, ABHD17B, IER5, ZNF684, INO80B, UCHL5, METTL14, SF3A3, PPIL4,
RPL38, CCNA2, ATP5MC3, KLHL4, PCNA-AS1, CHUK, CDC123, TTC33, SNORD100, PPA2, RIOK2, NAF1, SNAR-G1, SEM1, SLC1A5, AHCYL1, KLHL27, TNFAIP1, MPV17, EXOSC4, RPUSD2, VTRNA1-3, BAZ1B, LRCH4, TSPYL4,
PSMA4, SVOP, RPL19, ATG16L1, SELENOT, FAF2, EIF2S2, MED1, GTF2B, AGBL3, TRMT112, SEC13, ZFYVE27, PPP2R2A, SKA3, SAP18, FOSL1, TOB2, TMEM222, CENPK, PAF1, RPL22, ZBTB4, EEF1B2, SNHG12,
SRP54, SUPT5H, CDK5RAP2, RRP1, NDUFB9, RBM39, GGCX, LSR, PRKN, ZBED5, STK38L, CLDN6, POLR3A, RPL39, ZFC3H1, DTNA, MTG2, RNASEH1-DT, ELOVL5, VGF, JUND, EIPR1, IFT172, NDUFS3, KYAT1,
H2BC18, C2CD4A, TIMMDC1, HSPA9, SSBP1, NOL11, POC1A, ZNF614, INTS6, RPS8, SLF1, RC3H2, DXO, CLPB, TMEM39A, ZNF711, CPNE1, TRMT11, COG8, SMARCA5, WDR11, CXXC4, TMEM167B, STX16, VPS28,
COPS3, SNHG7, CLCN3, YTHDF2, UBLCP1, UTP23, PTPRK, NOP2, DARS2, DHX33, SUGP1, CDC5L, RBM14-RBM4, H1-10, EEF1G, PROSER1, OGA, IL4I1, POLR2M, ZCCHC4, SCG2, PSPH, ZNF543, DRAP1, ABHD11,
TOMM7, WWTR1-AS1, NOP10, PUM1, MAP4, VPS50, CEP290, DHCR7, GIN1, NME1-NME2, ZNF335, VDAC3, ZNF252P, NFX1, NOL9, PSENEN, TMC7, EWSR1, CCAR1, CRK, LRRC59, YME1L1, PCYT1A, CSNK1D, UBE2D3,
KLHL18, TMEM79, FEM1B, HBS1L, RPS6, SUMO1, TTC1, PRKAG1, GRPEL2, SMG5, PHRF1, WDR31, PDSS2, NUP42, NKAP, PTCD2, RPL36, PLS1, NHLRC1, LEO1, TAB3, IGF2BP3, ABCB6, TMUB2, EIF2B3,
NECAP1, GGA1, SMNDC1, APRT, HNRNPUL1, PARK7, CCAR2, B3GALT4, AARS2, ZBTB6, DDX50, RANBP6, RPL31, ENTPD3-AS1, DUS1L, EIF5A, IFT38, MRPS27, PRPSAP1, DPM1, ARPC3, DZANK1, AARS1, RSL24D1, U2AF2,
UQCRQ, CLNS1A, TERC, OGT, FBXO24, RSRC2, YWHAE, AKAP12, FLRT3, PPP1R12B, TAF13, RPS2, CELF3, MON1B, RPL9, PRKCSH, H2AZ1, FASTKD1, ARF3, RPL13, LMBRD1, ZNF410, YTHDC1, SLTM, COPS5,
DDX27, ZNF518A, TTLL5, SEMA6A, STYXL1, KLC1, ALS2, ACTL6B, CCNB1IP1, MIR4638, CDC25B, HEXA, NUP98, KANSL3, BRF2, CYCS, DNTTIP2, EPCAM, BNIP3L, ACADSB, NCAPG, IGHMBP2, TRMT2A, RPS25, VPS25,
ARF4, AKT1S1, FKBP10, CLSTN3, ERLIN2, RNU4ATAC, GDAP1, GUF1, RPS11, SYNGR4, MIR663A, LIG4, ZBBX, CCND1, BUD31, MTIF2, JADE1, THSD1P1, TAF5, PNN, PHB2, TMEM18, ANAPC2, ZNF826P, HLF,
UFSP2, KIF5C, ZNF786, QTRT2, EPM2AIP1, DGAT1, RBSN, MRM3, EMG1, NOP14, ATN1, RPL36A, CHCHD5, E2F3, GALM, IREB2, ZNF576, EFCAB7, SDAD1, CLTB, DPH3, MRPS14, MRPS34, ZNF10, ATPSCKMT,
INO80C, ATG5, RPLP1, HIPK1, TUBB2A, TMEM128, SNAP25, RPL32, CD2BP2, MIR4647, PUM3, AMN1, SLC7A11, VPS37B, PHF20, SNW1, NHLRC2, BYSL, MRPL33, METAP1D, RFC3, MIR632, DUS2, TBL3, UBB,
OPA3, ATP2B4, INTS9, RANGRF, RAB30, KLHL20, DENND4A, ZNF594, KDM5B, PTRHD1, COPS7A, BRCA1, TMC4, TOPBP1, FUCA2, TRAPPC8, FZD2, FAM174A, SPSB3, RPL21P28, FAF1, TRMT13, SRP9, BDKRB2, DHCR24,
ATG7, SEC62, PDCL3, MICU1, NARS2, TAF15, MRPL58, RPL7A, NUP133, TREX1, SEPTIN7, GUK1, NEDD1, JAG1, TSNAX-DISC1, SLC30A6, NOC4L, TOMM20, ORC1, INO80B-WBP1, CTDSPL2, TUBB2B, MFAP1, VPS33A, ECI1,
BNIP1, UBE4A, LSG1, ZNF277, PFAS, NDC80, KYAT3, PBRM1, JMJD1C, TBC1D19, CCDC191, USPL1, DDX46, BCAS2, BCL2L13, COASY, DHRS12, XTBD1, CENPP, NRAS, ZNF384, SERTAD1, IZUMO1, DPP4, LMCD1,
MRPS17, CCNH, VTI1B, EIF4EBP3, DKKL1, CDC16, REV3L, MAP3K13, PEMT, MRPS11, TMEM126A, TESMIN, PRPF31, MAFF, PPP6C, SSR1, NOSIP, DDX19A, NOLC1, MIS18BP1, USP39, PDCL, NCSTN, RAD51, TOMM70,
PIPOX, TSLIG3B, KIF20B, DNAJC24, H1-10-AS1, TPH2, HNRNPA0, STXBP3, RNF43, KPNA6, IST1, TRMT44, MED17, MIX23, DCDC1, TUBA1A, CPEB3, SGSM3, GHITM, DNAJC27-AS1, PABIR3, BEST1, HMGXB3, C2CD5, CFDP1,
PCCA, EARS2, LAMTOR2, PRSS30P, RBMX, NEURL2, CIAO2A, RBMS2, ANKRD13C-DT, METTL9, CACYBP, VTI1A, TSPAN4, SRRM2, PTEN, U2AF1L4, TSNAX, LTN1, FKBP2, SCARNA2, ELOVL6, KIAA0825, TRPS1, NCBP2, MRPL11,
MRPS7, SFRP2, GTF2A1, ACD, MBTPS1, FBXL9P, LIN7C, AAAS, INSYN2B, NXF1, ZSCAN22, KDM5A, KIAA0586, SLC15A4, TIPRL, HSP90AB1, MRPS21, TYSND1, RBM45, CDK11B, GNB1L, CCDC8, RBMXL1, ANKFY1, UBE2B,
ATRN, ZBED11, SART1, RPL29, CDK5RAP1, RNF167, YWHAH, MARS1, TLE3, CDC42, ST7-AS1, COQ2, TBC1D22A, STX18, IFT46, DPP3, ANP32E, ATP5F1B, DMAC2L, GOT1, ISY1-RAB43, NIF3L1, SNORD60, ARPP19, CNBP,
CDK2AP2, FBXO22, METTL4, DDX19B, ZNF527, RHCG, BTF3, HEATR1, BCAT2, CASC3, STAM2, TRPC4AP, PRMT1, BRCA2, RAB25, IMPDH2, GEM, DBR1, MTMR9, UBE2S, STAG1, SNRPB, DMTF1, MAGOHB, ZNF391,
ART5, PTRH1, HNRNPA1P10, LRIG2, SMG8, SNHG11, SASS6, BBS4, FARSB, ZNF331, NUDT6, SNRNP27, SCNM1, ZBTB40, MIR611, UIMC1, GFM2, HSPE1-MOB4, NOL12, PMPCB, USP30, EMD, RPF2, PPIH, POT1,
ZFHX4, RBM28, NF1, TRMT5, POLI, PPP1CC, CSTF3, TTC32, FKBP14, VRK2, CHMP3, ATAD2B, RHOT2, WDR6, SLC25A3, NUP155, FBXL18, HLTF, FASTKD5, EFTUD2, SRSF1, AASDH, MOV10, IRF3, TOMM6,
CRTC2, NOL7, ZSCAN30, DUS3L, TRIAP1, SDHD, ANK2, PHF5A, WBP2, APBB3, SNAPC3, FAM50B, GOLT1A, TMTC3, DCTN5, SYN1, TP53, HNRNPA1L2, SCYL3, PSME3, RAF1, RARB, RIF1, RAB1A, TTI1,
PAN2, HAT1, IFT20, RUNDC3A, RNF150, INTS13, FAM131A, MRPS12, MRPL3, BOD1L1, RAB5B, TSPAN31, MPZL3, RBM18, POLR3B, H2AX, SLC25A44, PJVK, BTG1, DUSP11, ARL8B, HELQ, ARFIP2, HARS1, ARL6IP1,
CA11, ZNF438, SETD7, GPATCH3, NUP54, ATE1, PSMG1, STAT1, CGB2, ZNF547, MCM2, CER1, BBS1, DSTYK, PRRC2C, TRIP6, ISG20, SLC38A6, YTHDF3, SFPQ, ZNF140, HPS5, LAMP1, BDP1, DHDDS,
IRGQ, KCTD21, LTO1, RAD1, WDR19, SNHG15, ZNF394, ZNF24, CCND2, UBE2A, TACO1, TMEM69, HUS1, RNF121, ZNF621, GABPA, UTP11, ZBED3, NSRP1, FAM43A, GINS4, PUF60, IPO4, DIAPH1, DDX18,
TET1, SH3GLB1, TRUB2, PDE12, ATP5MC1, CENPE, GMPPA, PIGL, DELE1, MRPL27, CDK4, RPL23, CRELD1, E2F6, LEMD3, ZSCAN12, MAGEF1, GEMIN5, TFCP2, AP1G1, SUPT7L, MED20, TGOLN2, GTF3C2, MYC,
TRAPPC1, EXOSC8, TOPORS, LAPTM4B, PPP2CB, ATR, COPB2, NDUFA11, CHD8, RPL14, HSP90B1, RFC1, SSBP2, IL10RA, MRPL55, MRFAP1L1, POC1B, SNX5, TRIP4, SLC39A3, TBC1D22B, MYO1E, HIGD2B, CREBL2, GLG1,
LUZP2, SLC60A2, PLAA, ZC3H6, MRPL1, FDPS, GCLC, TRIM52, ARRDC3, SYAP1, RNU11, FABP5P3, B3GAT3, DCAF10, ING4, RPPH1, VEZT, ZFAND2B, DMAP1, MIR4651, ZFAND5, ASPH, NELFA, TUFT1, MIR4521,
PPP2R3B, NMNAT1, GLIPR1L2, TMBIM6, NDUFS1, PKN2, BSDC1, RPL12, MRPS33, KCNB1, ENSA, PANK2, MAK16, RPF1, ZNF875, MRPL30, GTPBP8, CUL7, ANAPC7, THAP1, DYNLT2, MDM4, DAB1, ABR, GPCPD1,
DHX8, HERPUD1, CUTA, RBBP5, TM2D1, RACK1, CGGBP1, FBXO38, OIP5, LSM3, PPM1K, DDX55, SNAR-G2, GAP43, RPE, GLA, GNL3, OSBPL11, ABT1, TMF1, CFL1, ALG10, POLR2J4, LMNB1, DNAJC27,
B9D2, ACOX3, PPCDC, CBR4, TBC1D15, RBM34, ADAT1, GCNT2, RPL36A-HNRNPH2, CCP110, PHACTR4, PPP1R15A, PRR14, WASL, LBH, KRT18, CENPL, GATC, WDR36, MRPS18C, DHRS13, GOLPH3, TPRKB, PPIG, UXT,
MED18, ACAD9, UBE2T, ZNF561, TNFRSF21, YIPF2, CDKL3, RNU12, ZNF501, MTFR2, IRF9, TSG101, MAP3K7, TFB2M, WDR83OS, THOC5, HSD3B7, MITD1, ASH2L, POU2F3, PCDHB2, ZYX, RRP15, LRRC57, PTGR2,
THRAP3, NICN1, RPL34, NOA1, CMTR1, RBM26-AS1, TRAPPC4, SLC35A4, RBPJ, CTH, CCDC77, IDH3B, TIPIN, UBQLN1, OXNAD1, CALM2, SREK1, TOMM22, SRSF10, ZNF764, NEU1, VPS45, RPS7, MLF2, PHYH,
CALD1, GADD45B, HECA, CCT4, ABHD13, EXOSC9, TUT7, NTMT2, HERC1, CD320, KATNIP, IFT70B, RARS1, EXT1, SRSF6, METAP2, ZDHHC4, DGUOK, THAP5, RPS19, ZNF678, CD164, HCG18, RBM42, PSMB4,
TAF11, HAX1, DNAJC25
